Curated Gene Ontology annotations of one organism
Evidence codes: ISS sequence or structural similarity

mitochondrial inner membrane (cellular component, GO:0005743)
- MT-CYB (Cytochrome b): located in, ISS

Organism: Myotis hasseltii
